lagophthalmos
Homo sapiens, Rat Genome Database disease ontology annotations

Identifier: DOID:12959
Parent terms: is a eyelid disease
Evidence codes: IAGP association of genotype and phenotype

Genes annotated directly (6):
- KIF5B (kinesin family member 5B): IAGP from ClinVar
- UBE3B (ubiquitin protein ligase E3B): IAGP from ClinVar PMID:23687348
- FAM111B (FAM111 trypsin like peptidase B): IAGP from ClinVar PMID:25741868
- CHD7 (chromodomain helicase DNA binding protein 7): IAGP from ClinVar PMID:16400610
- UGP2 (UDP-glucose pyrophosphorylase 2): IAGP from ClinVar PMID:25741868
- NGLY1 (N-glycanase 1): IAGP from ClinVar PMID:16199547
